# solute:inorganic anion antiporter activity (GO:0005452)

Organism: Mus musculus
Source: miEAA, GO Annotations indirect mature

microRNAs (19):
mmu-miR-540-5p, mmu-miR-511-3p, mmu-miR-297a-5p, mmu-miR-466a-5p, mmu-miR-1198-5p, mmu-miR-297b-5p, mmu-miR-297c-5p, mmu-miR-3473c, mmu-miR-764-3p, mmu-miR-5110, mmu-miR-1187, mmu-miR-466d-5p, mmu-miR-466i-5p, mmu-miR-466k, mmu-miR-466l-5p, mmu-miR-466p-5p, mmu-miR-5124a, mmu-miR-466e-5p, mmu-let-7b-5p
